Set: DGKI
Species: Homo sapiens
Database: Harmonizome dataset NURSA Protein-Protein Interactions
Description: diacylglycerol kinase, iota. This gene is a member of the type IV diacylglycerol kinase subfamily. Diacylglycerol kinases regulate the intracellular concentration of diacylglycerol through its phosphorylation, producing phosphatidic acid. The specific role of the enzyme encoded by this gene is undetermined, however, it may play a crucial role in the production of phosphatidic acid in the retina or in recessive forms of retinal degeneration. [provided by RefSeq, Jul 2008] (NCBI Entrez Gene Database, 9162)
Link: http://www.ncbi.nlm.nih.gov/gene/9162
Set type: interacting protein
Association: protein-protein associations by co-occurrence of proteins in complexes recovered using IP-MS
Measurement: protein complex by immuno-precipitation followed by mass spectrometry

Genes (4):
SHANK1, EPHA4, DMXL2, VCPIP1
